Organism: Macaca mulatta
Source: Gene Ontology annotations
Aspect: cellular component
Evidence codes: IEA electronic annotation

Genes annotated directly (1):
- ITGB3 (integrin subunit beta 3): part of, IEA

GO term: alphav-beta3 integrin-PKCalpha complex
A protein complex that consists of an alphav-beta3 integrin complex bound to protein kinase C alpha.
Identifier: GO:0035866
Synonyms: alphav-beta3 integrin-PKCa complex; alphav-beta3 integrin-protein kinase C alpha complex
Parent terms: is a plasma membrane protein complex
